# Gene Expression (GO:0010467)

Organism: Homo sapiens
Source: Enrichr library GO Biological Process 2026
Set type: genes annotated to a Gene Ontology biological process
Resource: http://www.geneontology.org/

Genes (294):
RBMS2 HNRNPF PABPC4 DHPS GLRX5 GZMA THOC3 SPCS1 HSPD1 AIP RPP40 THOC6 IKBKB DHX8 SHH ZNG1F TAF1B HNRNPA2B1 CETN3 CCS CASP9 CHTOP CASP8 PTMA PAX8
KLK8 PRPH2 DDX25 TESC CASP10 TASP1 FASTKD2 THRB ABCC6 NUP160 GZMH M1AP CASP1 DKC1 LMF1 CISD3 GZMM RNGTT SEC11C CASP4 SYNCRIP LGMN ENPP1 SRSF3 CASP3
ZNG1E TSPAN15 AEN NAA16 DDX39B PDGFB RBM15B PRSS58 PWP1 RBM8A HNRNPD MPHOSPH10 SMAD1 KLK7 AZU1 KLK4 SPCS2 CIAO2B MBTPS1 TFIP11 EIF4A3 MKRN2 EXOSC5 SMAD2 E2F1
RAE1 EIF4E SMG7 THOC2 NXF3 POP7 ACOT2 SEM1 FUBP3 HNRNPL CLN5 TERT CREB3 ANGPT2 FBN1 CTSG ZNF830 PRSS37 ZMPSTE24 NKX2-8 METAP1 DIS3L NOX4 BAZ2A ERH
NFKBIB NCBP3 RNASEL UFSP1 FURIN MLF1 ADAD1 NAA15 MAGOH MMS19 GLE1 DNAJB11 XRN2 DUSP11 NAA10 CREBL2 PCID2 HOXD3 HHAT ISCA1 RMP64 SPCS3 DDX39A EXOSC3 BOLA3
KLK13 MCM3AP ZNG1C SEC11A ISG20L2 ISG20 THOC5 DNTTIP2 KLK14 PPP5C XAB2 CFB LTO1 DTX1 AGFG1 DEDD2 ADAR EXOSC1 RPP14 ZDHHC20 C1S KLK10 PABPN1 HNRNPK DDX19B
UPF2 HNRNPUL1 DDX20 CFD KCNJ1 CETN2 POP5 GDPD2 SMG1 RBPMS BICD1 RBM3 FXN UBAC1 TSPAN14 HNRNPDL CDC37 CISD1 GZMB RBM4 YTHDC1 NCBP2 ADARB1 NUP214 DDX54
EXOSC10 EXOSC2 CIAO1 EXOSC7 KLK11 SMG5 NXF1 UMOD NUP133 HESX1 ZC3H11A NUP85 ATXN1 HM13 POLDIP3 POP1 NUP107 ZNG1A RPP30 SNRNP40 EXOSC9 DDX17 RPP38 RBM6 C2
EXOSC8 EPC1 CASP5 HNRNPH1 THAP1 RBM39 LUZP4 TSPAN33 CHCHD4 EXOSC4 CELF2 NXF2 NR4A2 KLK15 SETX ALYREF TPR SMAD4 SARNP UPF1 TMEM260 PAM CASC3 CIAO2A LMF2
HSP90AA1 KLK6 CASP7 MASP2 NFU1 PRPF4 GZMK PRSS57 AFG3L2 HNRNPU RBMS1 KLK9 NLRP3 EXOSC6 ELAVL4 FYTTD1 ENY2 ZNG1B XPO1 MAGOHB HNRNPH3 MED20 FKBP1A TSPAN5 CALR
REXO4 ISCA2 FMR1 POP4 IBA57 FKBP1B RRAGC ADAD2 NUFIP1 MECOM GOLPH3 ADARB2 MASP1 NOVA1 YAE1 ZCCHC8 THOC7 AASDHPPT DIS3 NXT1 CMA1 TOPORS DUOXA2 PSAP RBM5
KLK12 THOC1 RPP25 RNPS1 PRDM16 COX19 GALNT2 RMP24 SCX NUP88 MBTPS2 SMG6 POLR3A SIX3 MEF2A FTMT KLK5 NCBP1 RNF123
